Kinase: MAP2K6 (mitogen-activated protein kinase kinase 6)
Species: Homo sapiens
Database: KEA3, prePPI library
Content: binding partners predicted by PrePPI

Interacting proteins (398):
ABL1, ACTC1, ACVR2B, ACVRL1, ADRB2, AIFM1, AKT1, AKT2, AKT3, ALDOA, ALK, APC, APP, ARAF, ARHGEF11, ARRB2, ATM, ATP1A1, ATP1A2, ATP2A1, ATP2A2, AURKA, BARD1, BMPR2, BMX,
BRAF, BRCA1, BTK, BUB1, BUB1B, CACNA1S, CAMK2A, CAMK2G, CAMKK1, CAMKK2, CASQ2, CAV3, CCNA2, CCNB1, CCND1, CCND3, CCNE1, CCNF, CCNG2, CD81, CDC42BPA, CDC42BPG, CDC7, CDK1, CDK10,
CDK11A, CDK11B, CDK12, CDK13, CDK14, CDK2, CDK3, CDK4, CDK5, CDK6, CDK7, CDK9, CDKL1, CDKL2, CDKL4, CDKN1B, CDKN2A, CDKN2C, CELF2, CHEK1, CHEK2, CHUK, CILK1, CIT, CLK1,
CLK2, CLK3, CLK4, CLTC, CRKL, CSK, CSNK1A1, CSNK1A1L, CSNK1D, CSNK1E, CSNK1G1, CSNK1G2, CSNK1G3, CSNK2A1, CSNK2A2, CTNNB1, CUL1, CUL2, CUL3, CUL4A, CUL5, CXCR4, DAPK2, DAPK3, DAXX,
DCLK3, DCTN1, DDR2, DLG1, DMPK, DTNA, DYRK1A, DYRK1B, DYRK2, DYRK4, EGFR, EIF2AK2, EP300, EPHB1, ERBB2, ERBB3, ERBB4, ERN1, ERN2, FBXO31, FES, FGFR1, FGFR2, FGFR3, FKBP1B,
FLT1, FRS2, FXYD1, FYN, GADD45A, GADD45B, GADD45G, GLRA1, GNAO1, GRB2, GRK2, GRK4, GRK5, GRK7, GSK3A, GSK3B, HDAC1, HDAC2, HDAC4, HIPK1, HIPK2, HIPK3, HIPK4, HOMER1, HRAS,
HSPA5, IGF1R, IKBKB, IKBKE, ILK, INSR, IRAK1, IRAK3, IRS2, IRX5, ITK, JAK2, JAK3, KALRN, KHDRBS1, KIT, KLHL41, KRAS, LATS1, LATS2, LCK, LRRK2, LYN, MADD, MAK,
MAP2K1, MAP2K2, MAP2K3, MAP2K4, MAP2K5, MAP2K6, MAP3K1, MAP3K10, MAP3K11, MAP3K12, MAP3K13, MAP3K2, MAP3K20, MAP3K21, MAP3K3, MAP3K4, MAP3K5, MAP3K6, MAP3K7, MAP3K9, MAP4K1, MAP4K2, MAP4K3, MAP4K4, MAP4K5,
MAPK1, MAPK10, MAPK11, MAPK12, MAPK13, MAPK14, MAPK3, MAPK4, MAPK6, MAPK7, MAPK8, MAPK8IP3, MAPK9, MAPKAPK2, MARK2, MAST1, MAST3, MAST4, MATK, MDM2, MIF, MINK1, MLH1, MMS19, MYBPC3,
MYBPH, MYC, MYH6, MYL1, MYL3, MYLK, MYLK2, NBN, NCK2, NEK1, NEK10, NEK11, NEK2, NEK4, NEK6, NEK9, NIM1K, NKX2-5, NLK, NOS1, NOTCH2, NPHS1, NPR1, NUAK1, PAK1,
PAK2, PAK3, PAK4, PARP1, PBK, PDPK1, PEBP1, PHKG1, PHKG2, PIM3, PKMYT1, PKN1, PKN2, PKN3, PLCB2, PLK1, PLK3, PLK4, PNCK, PPP1R12B, PPP2R1A, PRKAA1, PRKAA2, PRKACA, PRKACB,
PRKACG, PRKAR1B, PRKAR2A, PRKCA, PRKCB, PRKCD, PRKCE, PRKCG, PRKCI, PRKCQ, PRKCZ, PRKD2, PRKD3, PSEN1, PSEN2, PSKH1, PTEN, PTK2B, PTK6, PTPN11, RAD21, RAD23B, RAF1, RB1, RELA,
RET, RIOK3, RIPK1, ROCK1, ROCK2, ROR2, RPS6KA2, RPS6KA3, RPS6KA4, RPS6KA6, RPS6KB1, RPS6KB2, RYR2, RYR3, SFN, SGK3, SHC1, SIK2, SIRT1, SLK, SMAD3, SMAD6, SMAD7, SMARCA4, SMPX,
SORBS3, SOX2, SRC, SRI, SRPK1, STAT1, STAT3, STAT4, STK11, STK16, STK17B, STK24, STK25, STK26, STK3, STK32B, STK32C, STK36, STK38, STK38L, STK4, STK40, STRADA, STRADB, SUMO1,
SYK, TAFAZZIN, TAOK1, TAOK2, TAOK3, TCAP, TEK, TERF1, TGFBR1, TGFBR2, THRA, TLK1, TLK2, TLN1, TLR3, TNIK, TNK2, TNNC1, TNNI2, TNNI3, TNNT1, TP53, TPD52L1, TPM1, TRAF2,
TRAF6, TRIB1, TRIB2, TRIB3, TRIM28, TSSK1B, TSSK2, TTBK2, TTK, TTN, UBR2, UHMK1, ULK4, VAV3, VCP, VRK3, YES1, YWHAB, YWHAE, YWHAG, YWHAQ, YWHAZ, ZG16B
